endocytic vesicle (GO:0030139)
Caenorhabditis elegans, WormEnrichr library GO Cellular Component AutoRIF

Set type: genes linked to the term through PubMed papers that mention both

Genes (124):
aak-1, aak-2, arf-6, arl-8, blos-1, blos-2, blos-8, blos-9, C27B7.7, cash-1, cccp-1, ccpp-1, cdc-42, ced-1, ced-2, ced-5, cil-7, cnb-1, daf-16, daf-28, daf-4, daf-7, dlk-1, dma-1, dnc-5,
dnc-6, dylt-1, dyrb-1, egl-3, ehbp-1, ehs-1, eipr-1, ess-2, exc-4, exc-7, exc-9, exoc-8, F21D5.3, F35A5.8, fath-1, flcn-1, fpn-1.1, gck-1, glr-1, hal-3, hgrs-1, hlh-30, hpo-30, inx-10, inx-8,
itsn-1, kri-1, kxd-1, lgg-1, lgg-2, lig-4, lin-14, lov-1, lrk-1, lrp-1, lyst-1, mec-12, mfsd-6, mig-14, mrck-1, nekl-2, nekl-3, nhx-2, nhx-5, ogt-1, par-6, pbo-1, pbo-4, pkc-3, pkd-2,
rab-10, rab-35, rab-5, rab-6.1, rab-6.2, rab-7, ral-1, rei-1, rme-1, rme-4, rme-8, rpm-1, sam-4, sand-1, scav-3, sec-8, sep-1, sma-6, snap-29, snb-1, snpn-1, snt-1, snx-1, snx-3, spp-10,
supr-1, syd-1, syd-2, syx-4, tba-6, tbc-10, tbc-2, tgn-38, toca-1, toca-2, ttll-11, unc-23, unc-26, unc-31, unc-41, unc-57, unc-59, unc-64, unc-75, vps-33.1, vps-33.2, vps-35, vps-39, wve-1
